# ZBTB39 (zinc finger and BTB domain containing 39)

Organism: Homo sapiens
Source: ChEA3 tissue library, urinary
Content: genes co-expressed with the factor in samples of this tissue

Co-expressed genes (300):
RBM12, CCNJ, ADNP2, MSH6, ZBED4, CRKL, GTF3C4, ZIC2, IGF2BP1, ZNF398, BEND4, HASPIN, JADE3, PPP1CC, RAB39A, TWNK, HEATR6, ARHGAP19, SMG8, WDCP, BUB1B, ZNF473, ORC1, XPO5, PLEKHA8,
LIN28B, AEN, LIG3, BEND3, RCC2, PPM1E, MSH2, WDHD1, ZNF749, ADD2, TSR1, SCML2, GEMIN4, RIMS3, SIX4, TXLNG, NLE1, FOXI3, TIMELESS, STK26, SLC35F1, DHX33, NELL2, NUP50, DNA2,
PFAS, URB2, DESI2, SLC16A1, ESPL1, TAF5, BLM, NPTX1, RIMS4, XPOT, NDC1, PPAT, OCRL, POLR1B, MASTL, KIF5A, KLHL23, SLAIN1, CBX2, SUV39H2, DDIAS, ERCC6L, NR6A1, CDC7, CAD,
NUP205, GPR63, EDC3, BCOR, CENPH, SUPT16H, RASL10B, CCNT1, CDCA7, CCDC117, MCM3, PUS7, SIRT1, ZBTB34, ACVR2B, RMI2, NLN, CDCA7L, MARS1, UCK2, ZBTB33, PAICS, PLAGL2, TTI1, SF3B3,
HMGXB4, CHML, TTK, TMPO, ZNF180, NEMP1, IPO5, PHF13, KPNB1, ZBTB24, DTL, TICRR, TDP1, ZNF146, C18orf54, PPRC1, HIC2, MCM6, PRIM1, MIEF1, TTLL4, NONO, SALL2, TAF4B, ZNF318,
POLR3D, SCAF8, IGF2BP3, ZNF317, SPEN, ZNF134, CEP85, MCMBP, FBXO5, ZIK1, NKRF, DEPDC1B, CAMKV, JPH1, NKX1-2, NUP160, CDCA2, FBXO30, FAM169A, COIL, USP28, KDM1A, ISL2, SOCS7, TAF5L,
UBE2O, ZNF45, TMEFF1, TMEM121B, SDE2, CDK5R1, DCLRE1A, TRMT5, CKAP5, NOL11, ZNF74, KDM5C, CCNA2, LARS1, POLR3A, LSM11, DDX20, PIP5K1A, UBA2, AGPAT5, JPH3, CNOT9, PRPF8, CSTF2T, NALF2,
GNL2, DCP2, BUB1, SENP1, ARL5B, GINS1, PHF6, BUB3, RFXAP, TRIM36, RFC3, ASB7, ANAPC1, MAD2L1, VRK1, FOXO3B, FIGNL1, RND2, TRIM37, SET, TMEM74, CHEK1, SH2D7, RAD51AP1, EPHA8,
NUP93, CECR2, ZFP64, LINC02693, KIF1A, ZNF607, LARP1, NOLC1, KPNA2, RLIM, HSF2, KLHL11, KIF11, POLA1, RFC5, ZNF507, GPM6B, ZSCAN29, CTPS1, ZNF416, DLGAP5, ZNF391, TRIM9, KIF4A, EFTUD2,
MTHFD2, GRPEL2, PLK4, CDK1, CEBPG, IREB2, CDC25C, HMG20A, UNG, ZDHHC22, ZNF202, TEX10, NUP133, TOP2A, G3BP1, INTS7, GMPS, FAXC, SKP2, HRK, ZWILCH, IARS1, KBTBD6, LMNB1, MMS19,
NCAPD2, NKX2-4, TARS1, TXNDC16, AARS2, ELAVL2, SART3, MCM4, ARHGAP11A, SRPK1, PIGW, CEP72, TMEM170B, SLC35B4, MCM7, PM20D2, ZBTB12, TCOF1, NUP153, YTHDF2, EXO1, NCAPG2, PDCD2L, NUP54, XRCC5,
CENPV, MARS2, POLE2, SLC27A6, ARID3B, CYP26A1, RPF2, WDR3, TFAM, MRPS27, DHX15, CCNB2, HNRNPC, CTPS2, DAXX, LRCH2, ZNF286A, SKA3, KIF20A, CCKBR, HAUS6, IQCB1, FANCI, CDC23, SMARCD1
